cellular response to acetate
Arabidopsis thaliana, Gene Ontology annotations

Any process that results in a change in state or activity of a cell (in terms of movement, secretion, enzyme production, gene expression, etc.) as a result of an acetate stimulus.

Identifier: GO:0071311
Parent terms: is a response to acetate; is a cellular response to oxygen-containing compound
Aspect: biological process
Evidence codes: IEP expression pattern

Genes annotated directly (1):
- GLR3.4 (glutamate receptor 3.4): involved in, IEP PMID:15864638
